# utricle mesenchyme

Organism: Mus musculus
Source: Alliance of Genome Resources curated wild-type expression
Aspect: anatomical structure

Genes expressed here (5):
- Apod (apolipoprotein D): (TS20, RNA in situ) PMID:11744388
- Crym (crystallin, mu): (TS23, RNA in situ) PMID:21267068
- Gata2 (GATA binding protein 2): (TS20, RNA in situ) PMID:15499560
- Tex15 (testis expressed gene 15 meiosis and synapsis associated): (TS23, RNA in situ) PMID:21267068
- Tgfa (transforming growth factor alpha): (TS23, RNA in situ) PMID:21267068

Identifier: EMAPA:17294
Parent terms: is a vestibular component mesenchyme; part of utricle
